# piebaldism

Organism: Mus musculus
Source: Rat Genome Database disease ontology annotations
Evidence codes: IAGP association of genotype and phenotype; IMP mutant phenotype; ISO sequence orthology

An integumentary system disease characterized by congenital absence of melanocytes in areas of the skin and hair that has material basis in heterozygous mutation in the KIT gene on chromosome 4q12.

Genes annotated directly (4):
- Gli3 (GLI-Kruppel family member GLI3): IMP PMID:18397875
- Kit (Kit proto-oncogene receptor tyrosine kinase): IAGP from MouseDO; ISO from CTD; ISO from OMIM; 3 more
- Rab27a (RAB27A, member RAS oncogene family): ISO from ClinVar PMID:10835631
- Snai2 (snail family zinc finger 2): ISO from ClinVar PMID:12444107; ISO from ClinVar PMID:24033266 | susceptibility, ISO PMID:12444107

Further genes annotated to more specific terms (2):
Mlph Myo5a

Identifier: DOID:3263
Synonyms: cutaneous albinism; partial albinism; PBT; piebald trait
Parent terms: is a autosomal dominant disease; is a Albinism
Child terms with annotated genes: Griscelli syndrome (3)
